Organism: Homo sapiens
Source: DSigDB
Evidence: PubChem bioassay activity

Targets (6):
- SMN2 (survival of motor neuron 2, centromeric): Potency 11.2202 uM
- NR1I2 (nuclear receptor subfamily 1 group I member 2): Potency 35.4813 uM
- AHR (aryl hydrocarbon receptor): Potency 9.6885 uM; AhR Potency (uM) 16.1202 uM; Potency 39.8107 uM
- NFE2L2 (NFE2 like bZIP transcription factor 2): Ratio Potency (uM) 7.85332 uM; Potency 18.8336 uM
- HSPB1 (heat shock protein family B (small) member 1): Ratio Potency (uM) 14.5171 uM
- TDP1 (tyrosyl-DNA phosphodiesterase 1): Potency 4.8558 uM; Potency 7.6959 uM

Compound: O-PHENYLENEDIAMINE
